[3H]AVP (human, mouse, rat)
Homo sapiens, Probes & Drugs

Targets (4):
- AVPR1A (arginine vasopressin receptor 1A): agonist; biochemical pActivity 9.4
- AVPR1B (arginine vasopressin receptor 1B): agonist; biochemical pActivity 9.1
- OXTR (oxytocin receptor): partial agonist; biochemical pActivity 8.85
- AVPR2 (arginine vasopressin receptor 2): agonist; biochemical pActivity 8.9
